Organism: Aspergillus nidulans FGSC A4
Source: Gene Ontology annotations
Aspect: cellular component
Evidence codes: IBA biological aspect of ancestor; IDA direct assay; IEA electronic annotation

Genes annotated directly (4):
- ANIA_02101 (protein migA): located in, IDA PMID:26272919
- cdcA (phosphoprotein phosphatase CDC14): is active in, IBA; IEA
- klpA: is active in, IBA; IEA
- ANIA_01545 (protein phosphatase 2A regulatory subunit CDC55): is active in, IEA

Genes annotated directly: located in, IEA (8):
- eb1 (microtubule-binding protein BIM1)
- ANIA_02686 (DASH complex subunit DAD1)
- ANIA_01398 (DASH complex subunit DAD2)
- ANIA_01026 (uncharacterized protein)
- ANIA_04961 (DASH complex subunit DUO1)
- ANIA_11344 (DASH complex subunit DAD4)
- ANIA_00143 (DASH complex subunit DAD3 family protein)
- ANIA_03710 (DASH complex subunit DAM1)

Genes annotated directly: is active in, IBA (5):
ANIA_00696, ANIA_07048, bimB, bimC, stu1

Further genes annotated to more specific terms (10):
alpA ANIA_00906 ANIA_00926 ANIA_02128 ANIA_02511 ANIA_05815 ANIA_06187 bcp1 kipB rpn8

GO term: mitotic spindle
A spindle that forms as part of mitosis. Mitotic and meiotic spindles contain distinctive complements of proteins associated with microtubules.
Identifier: GO:0072686
Parent terms: is a spindle
Child terms with annotated genes: mitotic spindle astral microtubule (1); mitotic spindle pole (1); mitotic spindle midzone (9); mitotic spindle microtubule (5)
